Organism: Mus musculus
Source: Alliance of Genome Resources disease annotations
Evidence codes: IEA electronic annotation

Associated genes (1):
- Dysf (dysferlin): implicated via orthology, IEA based on DYSF (Hsa)

Disease: distal myopathy with anterior tibial onset
A distal myopathy that is characterized by onset at 14-28 years of age starting first in the anterior tibial muscles and involving both upper and lower proximal muscles that has material basis in homozygous mutation in the gene encoding dysferlin (DYSF) on chromosome 2p13.
Identifier: DOID:0111187
Synonyms: distal muscular dystrophy with anterior tibial onset; DMAT
Parent terms: is a autosomal recessive disease; is a distal myopathy
